microRNA set: Syncrip
Species: Mus musculus
Database: miEAA, miRTarBase mature

microRNAs (3):
- mmu-let-7b-5p
- mmu-miR-181a-5p
- mmu-miR-324-3p
